Organism: Homo sapiens
Source: miEAA, NPInter mature

microRNAs (78):
- hsa-miR-100-3p
- hsa-miR-100-5p
- hsa-miR-105-3p
- hsa-miR-106b-3p
- hsa-miR-1184
- hsa-miR-1200
- hsa-miR-1207-3p
- hsa-miR-1226-3p
- hsa-miR-1252-5p
- hsa-miR-125b-2-3p
- hsa-miR-1265
- hsa-miR-1283
- hsa-miR-138-2-3p
- hsa-miR-148a-3p
- hsa-miR-149-3p
- hsa-miR-1825
- hsa-miR-186-3p
- hsa-miR-1911-3p
- hsa-miR-1914-3p
- hsa-miR-205-3p
- hsa-miR-217-5p
- hsa-miR-218-1-3p
- hsa-miR-296-3p
- hsa-miR-30b-3p
- hsa-miR-31-5p
- hsa-miR-3122
- hsa-miR-3148
- hsa-miR-3156-5p
- hsa-miR-3170
- hsa-miR-3176
- hsa-miR-32-3p
- hsa-miR-320b
- hsa-miR-324-3p
- hsa-miR-335-3p
- hsa-miR-338-3p
- hsa-miR-342-3p
- hsa-miR-34b-3p
- hsa-miR-378a-3p
- hsa-miR-4252
- hsa-miR-4282
- hsa-miR-4288
- hsa-miR-4298
- hsa-miR-4299
- hsa-miR-4310
- hsa-miR-4317
- hsa-miR-4328
- hsa-miR-455-3p
- hsa-miR-500a-3p
- hsa-miR-509-3-5p
- hsa-miR-509-3p
- hsa-miR-511-5p
- hsa-miR-512-3p
- hsa-miR-513a-3p
- hsa-miR-548a-3p
- hsa-miR-548d-3p
- hsa-miR-548e-3p
- hsa-miR-548f-3p
- hsa-miR-548q
- hsa-miR-548v
- hsa-miR-548x-3p
- hsa-miR-570-3p
- hsa-miR-577
- hsa-miR-591
- hsa-miR-607
- hsa-miR-608
- hsa-miR-626
- hsa-miR-629-3p
- hsa-miR-632
- hsa-miR-651-5p
- hsa-miR-655-3p
- hsa-miR-664a-3p
- hsa-miR-665
- hsa-miR-760
- hsa-miR-876-3p
- hsa-miR-922
- hsa-miR-92a-2-5p
- hsa-miR-99a-3p
- hsa-miR-99b-3p

microRNA set: PPIA
